# sideroblastic anemia 1

Organism: Danio rerio
Source: Alliance of Genome Resources disease annotations
Evidence codes: IEA electronic annotation

A sideoblastic anemia that is characterized by the presence of microcytic hypochromic anemia and iron overload, and has material basis in X-linked inheritance of mutation in the ALAS2 gene that enocdes aminolevulinic acid synthase that catalyzes the first step in heme production.

Associated genes (1):
- alas2 (5'-aminolevulinate synthase 2): implicated via orthology, IEA based on ALAS2 (Hsa)

Identifier: DOID:0060063
Synonyms: ANH1; congenital sideroblastic anaemia; Erythroid 5-Aminolevulinate Synthase Deficiency; Hereditary Iron-Loading Anemia; hereditary sideroblastic anemia; sex-linked hypochromic sideroblastic anemia
Parent terms: is a hypochromic microcytic anemia; is a X-linked recessive disease; is a sideroblastic anemia
